Gene set: PMC6092349-41389 2018 72 MOESM11 ESM.xlsx-Sheet1-Supplementary Table S1 List Of Down-Regulated Genes Common To Noc 8H Vs Ctrl And Noc 16H Vs Ctrl
Species: Homo sapiens
Database: Enrichr library Rummagene signatures
Study: PMC6092349
Set type: gene sets mined from supplementary tables of open-access papers
Resource: https://rummagene.com/

Labelled down (276):
E2F1 NRM NUP210 NASP SMC2 NCAPG2 PARPBP TYMS LIN9 CEP192 GINS1 DEPDC1 TK1 ATOH8 KIF14 SAP30 KIF20A FBXO43 CEP128 CENPH DSN1 KIF15 BUB1B CNTRL PTGIS
MCM3 KPNA2 ECT2 SKA1 CPAP CKAP2L TMPO CENPE IQGAP3 AURKB ACKR3 IMPA2 EXO1 VCAM1 CCNB1 GINS2 POLA2 PTTG1 CDK1 ELOVL2 DNMT1 IGFBP4 PKMYT1 TROAP NEIL3
NDC80 APOBEC3F BUB1 CRISPLD2 FANCG PSRC1 MCM4 TACC3 SASS6 RUMY2 MCM8 CTSL CKS1B H2AZ1 RUMY1 LRRCC1 CDCA5 COL4A4 GAS2L3 RPL39L TEDC2 USP1 TMEM71 PIM1 HMGB2
TIMELESS TTK KIF11 HAUS8 SHCBP1 KIF18A FBXO5 CDC20 CDC7 UBE2C HYLS1 SPIN4 KIF20B TPX2 GMNN CDC6 FANCD2 CDT1 KIF23 CCNF MKI67 C5 POLA1 E2F2 HROB
NRGN HJURP TMSB15A KIF18B CENPM GINS3 RFC3 EMP2 TOP2A FHL1 SYNPO2 PLK1 DLGAP5 CKAP2 CDC25B NEURL1B ANLN RTKN2 SAPCD2 PCLAF CIP2A NCAPG CENPN MAD2L1 MYBL2
NDC1 CIT DIAPH3 NCAPH NEMP1 CDCA3 DHFR2 ARL6IP1 STIL NEK2 RAD51 KIF22 PRR11 APOBEC3B ORC1 CEBPD ESPL1 MCM5 CDKN3 OIP5 LIG1 KIF4B APOBEC3H STMN1 RMI2
KIFC1 ARHGAP11A SCARA3 HMGN2 CENPQ SACK1D ASPM CENPU RRM1 DBF4 NDE1 TCF19 TONSL FOXM1 PPL WEE1 MBOAT1 CDK2 NUF2 PDE7B TEDC1 RBL1 CBR3 RAD21 NID1
MCM2 MND1 TUBD1 POC1A CTSV POLQ FANCI ORC6 CDC45 MCM6 NANOS1 CDKN2C MTFR2 GTSE1 KNSTRN ASF1B ACBD7 BLM ATAD2 KIF4A NMU HELLS PBK SPAG5 SGO2
FAM110A DSCC1 MNS1 C1QTNF2 GPSM2 FANCA PRC1 AURKA CLSPN PTTG3P DEK CCNA2 TRIM59 POLE2 E2F8 MCM7 HMMR ZWINT APOBEC3G CDCA2 DNA2 INCENP H2AX CENPI SPDL1
CCNB2 SGO1 UBE2T PIMREG KIF2C TRAIP ATAD5 VRK1 SOX11 BIRC5 CENPW MYB SPC25 MIS18BP1 SKA3 RACGAP1 XRCC2 ICA1L PRIM2 PIF1 RUMY4 POLE BRIP1 MELK RRM2
CKS2 RUMY3 CENPF PTTG2 WDR76 WDR62 APOBEC3D SMC4 BRCA1 LMNB1 CDCA7 CENPK CDCA8 RAD51AP1 EPOR NUSAP1 TICRR DEPDC1B PHF19 CEP55 ZNF367 EZH2 DHFR PLK4 BAMBI
RFC2
